GO term: negative regulation of intracellular transport of viral material
Species: Bos taurus
Database: Gene Ontology annotations
Description: Any process that stops, prevents or reduces the frequency, rate or extent of intracellular transport of viral material.
Identifier: GO:1901253
Synonyms: down regulation of egress of virus within host cell; down regulation of movement of virus within host cell; down regulation of viral egress; down-regulation of egress of virus within host cell; down-regulation of movement of virus within host cell; down-regulation of viral egress
Parent terms: is a regulation of intracellular transport of viral material; is a negative regulation of viral life cycle
Regulates: negatively regulates intracellular transport of virus
Aspect: biological process
Evidence codes: IEA electronic annotation

Genes annotated directly (1):
- TRIM15 (tripartite motif containing 15): involved in, IEA
